Organism: Rattus norvegicus
Source: Alliance of Genome Resources disease annotations
Evidence codes: IEA electronic annotation

Associated genes (1):
- Tmem240 (transmembrane protein 240): implicated via orthology, IEA based on TMEM240 (Hsa)

Disease: spinocerebellar ataxia 21
An autosomal dominant cerebellar ataxia that is characterized by progressive cerebellar ataxia, cognitive impairment, tremor, bradykinesia and rigidity.
Identifier: DOID:0050972
Synonyms: SCA21; spinocerebellar ataxia type 21; TMEM240-RELATED CONDITION
Parent terms: is a autosomal dominant cerebellar ataxia
